Organism: Macaca mulatta
Source: Gene Ontology annotations
Aspect: molecular function
Evidence codes: IEA electronic annotation

Genes annotated directly: enables, IEA (5):
- NR4A2
- NRIP1
- SMAD3 (SMAD family member 3)
- STAT5B (signal transducer and activator of transcription 5B)
- TACC1 (transforming acidic coiled-coil containing protein 1)

GO term: nuclear glucocorticoid receptor binding
Binding to a nuclear glucocorticoid receptor.
Identifier: GO:0035259
Parent terms: is a nuclear receptor binding
